Organism: Rattus norvegicus
Source: Gene Ontology annotations
Aspect: biological process
Evidence codes: ISO sequence orthology

Genes annotated directly (4):
- Ahdc1 (AT hook, DNA binding motif, containing 1): acts upstream of or within, ISO
- Fut1 (fucosyltransferase 1): involved in, ISO
- Mfsd8 (major facilitator superfamily domain containing 8): acts upstream of or within, ISO
- Psap (prosaposin): acts upstream of or within, ISO

Further genes annotated to more specific terms (96):
- Crem (cAMP responsive element modulator)
- Sptlc1 (serine palmitoyltransferase, long chain base subunit 1)
- Pigu (phosphatidylinositol glycan anchor biosynthesis, class U)
- Gm2a (ganglioside GM2 activator)
- Pigv (phosphatidylinositol glycan anchor biosynthesis, class V)
- St6galnac5 (ST6 N-acetylgalactosaminide alpha-2,6-sialyltransferase 5)
- Gpaa1 (glycosylphosphatidylinositol anchor attachment 1)
- Bax (BCL2 associated X, apoptosis regulator)
- Ugcg (UDP-glucose ceramide glucosyltransferase)
- Pigs (phosphatidylinositol glycan anchor biosynthesis, class S)
- Gba3 (glucosylceramidase beta 3)
- Gal3st4 (galactose-3-O-sulfotransferase 4)
- Pigz (phosphatidylinositol glycan anchor biosynthesis, class Z)
- A4galt (alpha 1,4-galactosyltransferase)
- Cwh43 (cell wall biogenesis 43 C-terminal homolog)
- Hexa (hexosaminidase subunit alpha)
- Dpm2 (dolichyl-phosphate mannosyltransferase subunit 2, regulatory)
- Gba2 (glucosylceramidase beta 2)
- St8sia2 (ST8 alpha-N-acetyl-neuraminide alpha-2,8-sialyltransferase 2)
- Tm9sf2 (transmembrane 9 superfamily member 2)
- Arv1 (ARV1 fatty acid homeostasis modulator)
- Degs1 (delta(4)-desaturase, sphingolipid 1)
- Naglu (N-acetyl-alpha-glucosaminidase)
- B3galt4 (Beta-1,3-galactosyltransferase 4)
- Sptlc2 (serine palmitoyltransferase, long chain base subunit 2)
- Pigx (phosphatidylinositol glycan anchor biosynthesis, class X)
- A3galt2 (alpha 1,3-galactosyltransferase 2)
- St3gal2 (ST3 beta-galactoside alpha-2,3-sialyltransferase 2)
- St3gal3 (ST3 beta-galactoside alpha-2,3-sialyltransferase 3)
- B4galt4 (beta-1,4-galactosyltransferase 4)
- B4galnt1 (beta-1,4-N-acetyl-galactosaminyl transferase 1)
- Slc35c1 (solute carrier family 35 member C1)
- St3gal4 (ST3 beta-galactoside alpha-2,3-sialyltransferase 4)
- Pigo (phosphatidylinositol glycan anchor biosynthesis, class O)
- Fut9 (fucosyltransferase 9)
- Abca2 (ATP binding cassette subfamily A member 2)
- Pigf (phosphatidylinositol glycan anchor biosynthesis, class F)
- Kdsr (3-ketodihydrosphingosine reductase)
- Pgap2 (post-GPI attachment to proteins 2)
- Pigl (phosphatidylinositol glycan anchor biosynthesis, class L)
- Pgap3 (post-GPI attachment to proteins phospholipase 3)
- Pigq (phosphatidylinositol glycan anchor biosynthesis, class Q)
- Mppe1 (metallophosphoesterase 1)
- Pign (phosphatidylinositol glycan anchor biosynthesis, class N)
- Pigb (phosphatidylinositol glycan anchor biosynthesis, class B)
- Cln6 (CLN6, transmembrane ER protein)
- Pigp (phosphatidylinositol glycan anchor biosynthesis, class P)
- Plekha8 (pleckstrin homology domain containing A8)
- Gla (galactosidase, alpha)
- Pigw (phosphatidylinositol glycan anchor biosynthesis, class W)
- Map7 (microtubule-associated protein 7)
- Pnliprp2 (pancreatic lipase related protein 2)
- Pigm (phosphatidylinositol glycan anchor biosynthesis, class M)
- Gal3st2 (galactose-3-O-sulfotransferase 2)
- Neu1 (neuraminidase 1)
- Neu2 (neuraminidase 2)
- Galc (galactosylceramidase)
- Ugt8 (UDP glycosyltransferase 8)
- Glb1 (galactosidase, beta 1)
- B4galt6 (beta-1,4-galactosyltransferase 6)
- Hexb (hexosaminidase subunit beta)
- St6galnac3 (ST6 N-acetylgalactosaminide alpha-2,6-sialyltransferase 3)
- Neu3 (neuraminidase 3)
- Piga (phosphatidylinositol glycan anchor biosynthesis, class A)
- B4galt3 (beta-1,4-galactosyltransferase 3)
- Arsa (arylsulfatase A)
- Gba1 (glucosylceramidase beta 1)
- Sccpdh (saccharopine dehydrogenase (putative))
- Pigh (phosphatidylinositol glycan anchor biosynthesis, class H)
- Naga (alpha-N-acetylgalactosaminidase)
- Dpm3 (dolichyl-phosphate mannosyltransferase subunit 3, regulatory)
- St8sia5 (ST8 alpha-N-acetyl-neuraminide alpha-2,8-sialyltransferase 5)
- Fut4 (fucosyltransferase 4)
- Gal3st1 (galactose-3-O-sulfotransferase 1)
- Pigg (phosphatidylinositol glycan anchor biosynthesis, class G)
- Gal3st3 (galactose-3-O-sulfotransferase 3)
- St3gal6 (ST3 beta-galactoside alpha-2,3-sialyltransferase 6)
- Dpm1 (dolichyl-phosphate mannosyltransferase subunit 1, catalytic)
- St6galnac6 (ST6 N-acetylgalactosaminide alpha-2,6-sialyltransferase 6)
- St3gal1 (ST3 beta-galactoside alpha-2,3-sialyltransferase 1)
- Lct (lactase)
- Kit (KIT proto-oncogene receptor tyrosine kinase)
- Sptssa (serine palmitoyltransferase, small subunit A)
- Fa2h (fatty acid 2-hydroxylase)
- B3galt2 (Beta-1,3-galactosyltransferase 2)
- B4galt5 (beta-1,4-galactosyltransferase 5)
- St8sia3 (ST8 alpha-N-acetyl-neuraminide alpha-2,8-sialyltransferase 3)
- Pgap4 (post-GPI attachment to proteins GalNAc transferase 4)
- Neu4 (neuraminidase 4)
- B3galt1 (Beta-1,3-galactosyltransferase 1)
- Cers2 (ceramide synthase 2)
- St8sia6 (ST8 alpha-N-acetyl-neuraminide alpha-2,8-sialyltransferase 6)
- St8sia4 (ST8 alpha-N-acetyl-neuraminide alpha-2,8-sialyltransferase 4)
- Pigc (phosphatidylinositol glycan anchor biosynthesis, class C)
- Itgb8 (integrin subunit beta 8)
- Slc30a5 (solute carrier family 30 member 5)

GO term: glycolipid metabolic process
The chemical reactions and pathways involving glycolipids, a class of 1,2-di-O-acylglycerols joined at oxygen 3 by a glycosidic linkage to a carbohydrate part (usually a mono-, di- or tri-saccharide). Some substances classified as bacterial glycolipids have the sugar group acylated by one or more fatty acids and the glycerol group may be absent.
Identifier: GO:0006664
Synonyms: glycolipid metabolism
Parent terms: is a liposaccharide metabolic process
Child terms with annotated genes: GPI anchor metabolic process (28); glycosphingolipid metabolic process (59); glycolipid biosynthetic process (70); galactolipid metabolic process (7); glycolipid catabolic process (18)
